UHRF2 (Homo sapiens): relations recorded in curated interaction databases

UHRF2 interacts with ACTA2 (BioGRID) [PMID 33961781]; ATR (BioGRID) [PMID 27114453, 33848395]; ATXN1 (IntAct/BioGRID) [PMID 23275563]; BAX (IntAct/BioGRID) [PMID 21952639]; BCAR1 (IntAct/BioGRID) [PMID 21952639]; BCL2L1 (IntAct/BioGRID) [PMID 21952639]; BCLAF1 (BioGRID) [PMID 27114453]; BMI1 (BioGRID) [PMID 27114453]; BRD3 (BioGRID) [PMID 27114453]; BRD4 (BioGRID) [PMID 32416067]; BTAF1 (BioGRID) [PMID 27114453]; CCNA2 (IntAct/BioGRID) [PMID 21952639]; CCNB1 (IntAct/BioGRID) [PMID 21952639]; CCND1 (IntAct/BioGRID) [PMID 21952639]; CCNE1 (IntAct/BioGRID/HPRD) [PMID 15178429, 21952639]; CD27 (IntAct/BioGRID) [PMID 21952639]; CDC16 (BioGRID) [PMID 27114453]; CDC73 (BioGRID) [PMID 27114453]; CDK1 (IntAct/BioGRID) [PMID 21952639]; CDK11A (BioGRID) [PMID 27114453]; CDK11B (BioGRID) [PMID 27114453]; CDK2 (IntAct/BioGRID/HPRD) [PMID 15178429, 21952639, 33876395]; CDK4 (IntAct/BioGRID) [PMID 21952639]; CDK6 (IntAct/BioGRID) [PMID 21952639]; CDKN1A (BioGRID) [PMID 29923055].
UHRF2 interacts with CHAF1B (BioGRID) [PMID 27114453]; CHD2 (BioGRID) [PMID 27114453]; CHD3 (BioGRID) [PMID 27114453]; CHD8 (BioGRID) [PMID 27114453]; CHERP (BioGRID) [PMID 27114453]; CIT (BioGRID) [PMID 31586073]; CTBP2 (BioGRID) [PMID 27114453]; CTNNB1 (IntAct/BioGRID) [PMID 21952639]; CUL3 (BioGRID) [PMID 35563538]; CUL4B (BioGRID) [PMID 27114453]; DESI1 (IntAct/BioGRID) [PMID 32296183]; DIDO1 (BioGRID) [PMID 27114453]; DNMT1 (BioGRID) [PMID 22064703, 27114453, 29691401]; DNMT3A (BioGRID) [PMID 22064703]; DNMT3B (BioGRID) [PMID 22064703]; DPPA3 (BioGRID) [PMID 33961781]; E2F1 (BioGRID) [PMID 23833190]; EED (BioGRID) [PMID 27114453]; EHMT2 (BioGRID) [PMID 22064703, 27114453]; ERCC2 (BioGRID) [PMID 27114453]; FANCD2 (BioGRID) [PMID 27114453, 30335751]; FANCI (BioGRID) [PMID 27114453]; FBXL18 (BioGRID) [PMID 27114453]; FBXW7 (BioGRID) [PMID 33658012]; FYN (IntAct/BioGRID) [PMID 21952639].
UHRF2 interacts with GATAD2B (BioGRID) [PMID 27114453]; GMPS (BioGRID) [PMID 27114453]; H3-3A (BioGRID) [PMID 36089195]; H3-3B (BioGRID) [PMID 36089195]; H3C1 (BioGRID) [PMID 22064703, 28004105, 29506131, 34766381, 36089195]; H3C10 (BioGRID) [PMID 22064703, 28004105, 29506131, 34766381, 36089195]; H3C11 (BioGRID) [PMID 22064703, 28004105, 29506131, 34766381, 36089195]; H3C12 (BioGRID) [PMID 22064703, 28004105, 29506131, 34766381, 36089195]; H3C2 (BioGRID) [PMID 22064703, 28004105, 29506131, 34766381, 36089195]; H3C3 (BioGRID) [PMID 22064703, 28004105, 29506131, 34766381, 36089195]; H3C4 (BioGRID) [PMID 22064703, 28004105, 29506131, 34766381, 36089195]; H3C6 (BioGRID) [PMID 22064703, 28004105, 29506131, 34766381, 36089195]; H3C7 (BioGRID) [PMID 22064703, 28004105, 29506131, 34766381, 36089195]; H3C8 (BioGRID) [PMID 22064703, 28004105, 29506131, 34766381, 36089195]; HDAC1 (IntAct/BioGRID) [PMID 15361834, 21952639, 27114453, 27743347]; HMGB1 (IntAct/BioGRID) [PMID 31694235, 32867128]; HMGB2 (IntAct/BioGRID) [PMID 31694235]; HSPA1L (BioGRID) [PMID 27129234]; JAK3 (IntAct/BioGRID) [PMID 21952639]; KAT5 (BioGRID) [PMID 27743347]; KDM2A (BioGRID) [PMID 27114453]; KDM4B (BioGRID) [PMID 27114453]; KIF4A (BioGRID) [PMID 27114453]; LCK (IntAct/BioGRID) [PMID 21952639]; LIG3 (BioGRID) [PMID 34111398].
UHRF2 interacts with LUC7L2 (BioGRID) [PMID 27114453]; LUC7L3 (BioGRID) [PMID 27114453]; LYN (IntAct/BioGRID) [PMID 21952639]; MBD3 (BioGRID) [PMID 27114453]; MCL1 (IntAct/BioGRID) [PMID 21952639]; MPG (BioGRID) [PMID 23537643]; MRE11 (BioGRID) [PMID 27114453]; MSH3 (BioGRID) [PMID 27114453]; NCAPD3 (BioGRID) [PMID 27114453]; NCAPG2 (BioGRID) [PMID 27114453]; NR2F2 (BioGRID) [PMID 27114453]; PARP1 (BioGRID) [PMID 27129234, 34111398]; PBRM1 (BioGRID) [PMID 27114453]; PCNA (IntAct/BioGRID) [PMID 21952639, 27114453, 28951215]; PCNP (BioGRID/HPRD) [PMID 12176013, 14741369, 27114453]; PGRMC1 (BioGRID) [PMID 31067491]; PIN1 (BioGRID) [PMID 27114453]; POLB (BioGRID) [PMID 34111398]; PRKDC (BioGRID) [PMID 34111398]; PSMD5 (BioGRID) [PMID 27114453]; PTEN (IntAct) [PMID 21952639]; PTPRC (IntAct/BioGRID) [PMID 21952639]; PUF60 (BioGRID) [PMID 27114453]; RAD51 (IntAct/BioGRID) [PMID 21952639]; RB1 (IntAct/BioGRID) [PMID 21952639, 27114453].
UHRF2 interacts with RBCK1 (IntAct/BioGRID) [PMID 22493164]; RCOR1 (BioGRID) [PMID 27114453]; RPA1 (BioGRID) [PMID 27114453]; RUNX1 (BioGRID) [PMID 28536267]; SKP1 (IntAct/BioGRID) [PMID 21952639]; SMAD4 (BIND/IntAct/BioGRID/HPRD) [PMID 15231748]; SSRP1 (BioGRID) [PMID 34111398]; SUPT16H (BioGRID) [PMID 34111398]; SUZ12 (BioGRID) [PMID 27114453]; TCF4 (BioGRID) [PMID 32372448]; TCF7L2 (BioGRID) [PMID 27114453]; TFAP4 (BioGRID) [PMID 19505873, 27114453]; TLK1 (BioGRID) [PMID 27114453]; TP53 (IntAct/BioGRID) [PMID 21952639]; TRIM27 (IntAct/BioGRID) [PMID 22493164]; TRIM67 (BioGRID) [PMID 36215168]; TRIM8 (IntAct/BioGRID) [PMID 22493164]; TWF2 (BioGRID) [PMID 22939629]; UBC (IntAct) [PMID 21952639]; UBE2D1 (IntAct/BioGRID) [PMID 14741369, 21952639, 29506131]; UBE2D2 (IntAct/BioGRID) [PMID 19690564]; UBE2D3 (IntAct/BioGRID) [PMID 19690564, 27114453, 30392931]; UBE2D4 (IntAct/BioGRID) [PMID 19690564]; UBE2I (BioGRID) [PMID 23404503]; UBE2K (BioGRID) [PMID 19549727].
UHRF2 interacts with UBE2W (IntAct/BioGRID) [PMID 19690564]; UHRF1 (BioGRID) [PMID 22411829, 30335751]; USP7 (BioGRID) [PMID 23105109, 27114453, 27129234]; XRCC1 (BioGRID) [PMID 34111398]; XRCC5 (BioGRID) [PMID 27129234, 34111398]; XRCC6 (BioGRID) [PMID 27129234, 34111398]; YY1 (IntAct/BioGRID) [PMID 21952639]; ZNF131 (BioGRID) [PMID 23404503]; ZNF410 (IntAct/BioGRID) [PMID 32296183]; ZNF574 (BioGRID) [PMID 27114453]; ZNF618 (BioGRID) [PMID 27129234].